calcium-dependent self proteolysis
Sus scrofa, Gene Ontology annotations

The calcium-dependent hydrolysis of proteins into smaller polypeptides and/or amino acids by cleavage of their own peptide bonds.

Identifier: GO:1990092
Parent terms: is a self proteolysis
Aspect: biological process
Evidence codes: ISS sequence or structural similarity

Genes annotated directly (1):
- CAPN3 (calpain 3): involved in, ISS
